# Bronchoalveolar_lavage

Organism: Homo sapiens
Source: Enrichr library Jensen TISSUES
Set type: genes or proteins expressed in a tissue or cell type
Resource: http://tissues.jensenlab.org/

Genes (100):
ACE ALB CCL11 CCL17 CCL18 CCL2 CCL22 CCL24 CCL3 CCL4 CCL4L1 CCL5 CCL7 CCR2 CCR3 CD4 CD40LG CD69 CD79A CD86 CD8A CHIA CRP CSF2 CSF3
CXCL1 CXCL10 CXCL2 CXCL5 CXCL8 CXCL9 CXCR2 CXCR3 CYSLTR1 DDX41 DEFB4A EDN1 ELANE F3 FGF7 FOXP3 GATA3 HMGB1 HMOX1 ICAM1 IFNG IL10 IL13 IL17A IL18
IL1A IL1B IL2 IL33 IL4 IL5 IL6 ITGAM ITGAX LRBA LYZ MMP2 MMP8 MMP9 MPO MUC1 MUC5AC MUC5B NOS2 PARP9 PDE4A PI3 PMCH PTGS2 RNASE3
SCGB1A1 SCGB3A2 SELL SERPINA1 SERPINB1 SERPINC1 SERPINE1 SFTPB SFTPC SFTPD SLPI SOD3 STAT6 TAC1 TBX21 TGFB1 TIMP1 TLR2 TLR4 TNF TNFRSF1A TREM1 TSLP VCAM1 VEGFA
